OMIM Gene-Disease Associations
Organism: Homo sapiens
Source: Harmonizome
Disease- or phenotype-causing gene mutations for heritable human diseases or phenotypes curated from biomedical publications

## ciliary dyskinesia, primary, 14
Genes: CCDC39

## spermatogenic failure 3
Genes: SLC26A8

## hyperthyroidism, familial gestational
Genes: TSHR

## [uric acid concentration, serum, qtl1]
Genes: ABCG2

## mononeuropathy of the median nerve, mild
Genes: SH3TC2

## [skin/hair/eye pigmentation 2, red hair/fair skin]
Genes: MC1R

## fanconi anemia, complementation group e
Genes: FANCE

## cataract 37, autosomal dominant
Genes: CTRCT37

## immunodeficiency, isolated
Genes: IKBKG

## aortic valve disease 1
Genes: NOTCH1

## hypercholesterolemia, familial
Genes: LDLR

## {spermatogenic failure, susceptibility to}
Genes: DAZL

## myasthenic syndrome, congenital, associated with episodic apnea
Genes: CHAT

## hyperlipidemia, combined, 2
Genes: HYPLIP2

## calcification of joints and arteries
Genes: NT5E

## [skin/hair/eye pigmentation 5, dark/light eyes]
Genes: SLC45A2

## ciliary dyskinesia, primary, 25
Genes: DNAAF4

## anemia, sideroblastic, x-linked
Genes: ALAS2

## neuropathy, hereditary sensory, type iic
Genes: KIF1A

## ?spondylocostal dysostosis 3, autosomal recessive
Genes: LFNG

## mental retardation, autosomal dominant 24
Genes: DEAF1

## {leukemia, acute myeloid, susceptibility to}
Genes: GATA2

## spondylo-megaepiphyseal-metaphyseal dysplasia
Genes: NKX3-2

## mesothelioma, somatic
Genes: WT1

## trichohepatoenteric syndrome 2
Genes: SKIC2

## myasthenia, familial infantile, 1
Genes: CHRNE

## orolaryngeal cancer, multiple,
Genes: CDKN2A

## charcot-marie-tooth disease, type 4a
Charcot-Marie-Tooth disease, type 4A (CMT4A) is a severe, early-onset form of demyelinating CMT peripheral sensorimotor polyneuropathy characterized by severe motor retardation and progressive scoliosis. (Orphanet Rare Disease Ontology, Orphanet_99948)
Genes: GDAP1

## colorectal cancer with chromosomal instability, somatic
Genes: BUB1

## cranioectodermal dysplasia 1
Genes: IFT122

